dilated cardiomyopathy 1L
Xenopus tropicalis, Alliance of Genome Resources disease annotations

A dilated cardiomyopathy that has material basis in mutations in the SGCD gene on chromosome 5q33.2-q33.3.

Identifier: DOID:0110436
Synonyms: CMD1L
Parent terms: is a monogenic disease; is a dilated cardiomyopathy
Evidence codes: IEA electronic annotation

Associated genes (3):
- sgcd (sarcoglycan delta): implicated via orthology, IEA based on SGCD (Hsa), Scgδ (Dme), Sgcd (Mmu)
- sgcg (sarcoglycan gamma): implicated via orthology, IEA based on Scgδ (Dme)
- sgcz (sarcoglycan zeta): implicated via orthology, IEA based on Scgδ (Dme)
